Organism: Mus musculus
Source: miEAA, GO Annotations indirect mature

microRNAs (51):
- mmu-miR-10a-5p
- mmu-miR-10b-5p
- mmu-miR-1195
- mmu-miR-1199-5p
- mmu-miR-136-5p
- mmu-miR-149-5p
- mmu-miR-15a-5p
- mmu-miR-17-5p
- mmu-miR-181a-5p
- mmu-miR-1843a-3p
- mmu-miR-194-5p
- mmu-miR-19b-3p
- mmu-miR-26a-5p
- mmu-miR-297a-5p
- mmu-miR-298-5p
- mmu-miR-3082-5p
- mmu-miR-3089-5p
- mmu-miR-30e-5p
- mmu-miR-329-3p
- mmu-miR-339-5p
- mmu-miR-344-3p
- mmu-miR-344c-3p
- mmu-miR-362-3p
- mmu-miR-363-5p
- mmu-miR-377-3p
- mmu-miR-425-5p
- mmu-miR-431-5p
- mmu-miR-466d-5p
- mmu-miR-466f-3p
- mmu-miR-466h-5p
- mmu-miR-466i-3p
- mmu-miR-466i-5p
- mmu-miR-466j
- mmu-miR-466k
- mmu-miR-466l-5p
- mmu-miR-466m-3p
- mmu-miR-466m-5p
- mmu-miR-466n-5p
- mmu-miR-466o-3p
- mmu-miR-490-5p
- mmu-miR-665-3p
- mmu-miR-669e-5p
- mmu-miR-669h-5p
- mmu-miR-669m-5p
- mmu-miR-694
- mmu-miR-706
- mmu-miR-709
- mmu-miR-759
- mmu-miR-7b-5p
- mmu-miR-804
- mmu-miR-876-5p

microRNA set: proline transport (GO:0015824)
